GO term: negative regulation of muscle cell apoptotic process
Species: Mus musculus
Database: Gene Ontology annotations
Description: Any process that decreases the rate or frequency of muscle cell apoptotic process, a form of programmed cell death induced by external or internal signals that trigger the activity of proteolytic caspases whose actions dismantle a muscle cell and result in its death.
Identifier: GO:0010656
Parent terms: is a regulation of muscle cell apoptotic process; is a negative regulation of apoptotic process
Regulates: negatively regulates muscle cell apoptotic process
Child terms with annotated genes: negative regulation of striated muscle cell apoptotic process (45); negative regulation of smooth muscle cell apoptotic process (18)
Aspect: biological process
Evidence codes: IDA direct assay; IEA electronic annotation; ISO sequence orthology; ISS sequence or structural similarity

Genes annotated directly (2):
- Alox12 (arachidonate 12-lipoxygenase): involved in, ISS; IEA; ISO
- Zc3h12a (zinc finger CCCH type containing 12A): involved in, IDA PMID:21616078

Genes annotated directly: involved in, ISO (10):
Adcyap1, Cav1, Erbb4, Hmox1, Igf1, Igf1r, Lifr, Pik3r1, Ptk2b, Tbx1

Further genes annotated to more specific terms (62):
- Jak2 (Janus kinase 2)
- Nol3 (nucleolar protein 3 (apoptosis repressor with CARD domain))
- Adrb2 (adrenergic receptor, beta 2)
- Mdk (midkine)
- Rapgef3 (Rap guanine nucleotide exchange factor (GEF) 3)
- Hsf1 (heat shock factor 1)
- Cftr (CF transmembrane conductance regulator)
- Sirt5 (sirtuin 5)
- Notch1 (notch 1)
- Pcmt1 (protein-L-isoaspartate (D-aspartate) O-methyltransferase 1)
- Lypd3 (Ly6/Plaur domain containing 3)
- Nkx2-5 (NK2 homeobox 5)
- Hey2 (hairy/enhancer-of-split related with YRPW motif 2)
- Sfrp2 (secreted frizzled-related protein 2)
- Ambra1 (autophagy/beclin 1 regulator 1)
- Agtr1a (angiotensin II receptor, type 1a)
- Sirt1 (sirtuin 1)
- Edn1 (endothelin 1)
- Hsp90aa1 (heat shock protein 90, alpha (cytosolic), class A member 1)
- Acot1 (acyl-CoA thioesterase 1)
- Nrg1 (neuregulin 1)
- Trip10 (thyroid hormone receptor interactor 10)
- Npm1 (nucleophosmin 1)
- Ghrh (growth hormone releasing hormone)
- Gpr35 (G protein-coupled receptor 35)
- Cflar (CASP8 and FADD-like apoptosis regulator)
- Myocd (myocardin)
- Nupr1 (nuclear protein transcription regulator 1)
- Lrp6 (low density lipoprotein receptor-related protein 6)
- Esr1 (estrogen receptor 1 (alpha))
- Gata4 (GATA binding protein 4)
- Arrb2 (arrestin, beta 2)
- Mrtfa (myocardin related transcription factor A)
- Mfn2 (mitofusin 2)
- Rgl2 (ral guanine nucleotide dissociation stimulator-like 2)
- Dipk2a (divergent protein kinase domain 2A)
- Hspb6 (heat shock protein family B (small) member 6)
- Mapk7 (mitogen-activated protein kinase 7)
- Apoh (apolipoprotein H)
- Slc25a4 (solute carrier family 25 (mitochondrial carrier, adenine nucleotide translocator), member 4)
- Rbpj (recombination signal binding protein for immunoglobulin kappa J region)
- Map2k5 (mitogen-activated protein kinase kinase 5)
- Gsk3b (glycogen synthase kinase 3 beta)
- Hspa8 (heat shock protein family A (Hsp70) member 8)
- Ppp1r10 (protein phosphatase 1, regulatory subunit 10)
- Gria4 (glutamate receptor, ionotropic, AMPA4 (alpha 4))
- Bag3 (BCL2-associated athanogene 3)
- Dnmt1 (DNA methyltransferase 1)
- Pax8 (paired box 8)
- Pdpk1 (3-phosphoinositide dependent protein kinase 1)
- Ilk (integrin linked kinase)
- Nfe2l2 (nuclear factor, erythroid derived 2, like 2)
- Hand2 (heart and neural crest derivatives expressed 2)
- Hmgcr (3-hydroxy-3-methylglutaryl-Coenzyme A reductase)
- Stub1 (STIP1 homology and U-Box containing protein 1)
- Sirt4 (sirtuin 4)
- Atp5if1 (ATP synthase inhibitory factor subunit 1)
- Slc7a5 (solute carrier family 7 (cationic amino acid transporter, y+ system), member 5)
- Qki (quaking, KH domain containing RNA binding)
- Atg7 (autophagy related 7)
- Bcl2 (B cell leukemia/lymphoma 2)
- Gch1 (GTP cyclohydrolase 1)
